Organism: Homo sapiens
Source: Enrichr library ENCODE TF ChIP-seq 2015
Set type: target genes near binding peaks of a transcription factor in ChIP experiments
Resource: http://genome.ucsc.edu/ENCODE/downloads.html

Genes (2000):
ZFYVE27, SNORD54, SPATA18, LIG3, SYNM, ZNF77, PNO1, ANKRD55, PRPF38A, RPRML, SLC9A9, FKBP1A-SDCBP2, CCDC121, PDCD7, RBKS, MLEC, ZNF684, RPL17-C18orf32, SH2D5, CCN2, NDUFB3, EHD3, LOC100132356, ZNF585A, VTRNA1-1,
HCK, SNRNP27, WDCP, TEKT1, METAP2, SHBG, GCDH, MME, DDX42, SLC6A7, SDC4, ALKBH1, ATF7, CALCR, GOLM1, ADGRG1, SUSD4, ZNF589, OSGEP, ADH5, ELL3, GMPR, LYSMD1, EID1, NDEL1,
FAM53C, SSRP1, PYY, FPGT-TNNI3K, TPP1, UMPS, ABCG2, COL21A1, GIN1, USP32, EPPIN, AP2B1, CPB1, CCDC191, WDR36, YAP1, C15orf40, FAHD1, SNORD18C, CCDC180, KSR2, RAB3GAP1, VGLL4, BTF3, NFU1,
DDX60, EBNA1BP2, INA, P4HB, CMSS1, PGBD2, ADNP, NELL1, GNG4, NOL7, BCL2L14, BST2, GRM8, BMP6, ZNF248, ITGAL, LINC00472, NKX6-3, TUBGCP4, ZNF615, STRN3, EPN3, ZNF584, TPRA1, GATC,
FXYD2, SNRNP70, CCNP, H1-0, NRG4, MITF, LRRC57, GGA1, LOC100289561, CMTR1, LENG8, RNF43, SLITRK3, SYT12, MYRIP, DBX1, SUGCT, ANPEP, MT2A, ZNF419, MYO15B, LOC728084, ABHD2, VASH1, ZNF397,
PAF1, PPM1H, CCDC61, MTX3, HIGD2B, NWD1, BBIP1, TTC9C, HSD17B11, CARMIL3, SH3RF3, TXNDC15, TMEM150C, ACTR6, L3MBTL3, CD53, COL6A5, MED11, FANCE, ZNF749, PHGR1, ZNF217, B4GALNT2, ADAMTS3, ZNF573,
ABCC11, SNORA29, IFI27L2, KTI12, LOC730227, SLC2A3, RSPH4A, FGD2, TFPT, CRIP3, NIT2, PMFBP1, SCUBE2, MPV17, APMAP, LOC386758, GPRC5C, PLOD3, ATP6V0E2, BMAL1, BCAN, MCHR2, VMO1, GBA1, ALG3,
LSP1, RPS9, FOXRED1, NAPB, FOS, FGL1, LOC157627, BLOC1S4, DDX18, ELOVL7, LARS1, DNAJC19, RAI14, IFT46, STX12, CFDP1, LINGO1, PLS1, NOL12, NKX6-1, HSPE1-MOB4, DOK5, MIR3193, ZNF704, FLJ35946,
PRELID2, CLUHP3, LOC100133315, SNORA3A, ARHGEF11, LIMCH1, PLD4, UFD1, ZNF585B, PDK2, TNFRSF14, SEPTIN5, ATP5MJ, WDR93, MATCAP1, SLC9B2, ERBB3, ZNF629, SLC25A45, LRIG3, NUS1, RNF7, B3GNT4, HCLS1, TYRO3,
DUS3L, MYBPC2, ZNF804B, TMEM181, ZSCAN16, DRG1, TLR10, VPS25, C9orf50, DHRS11, SPG11, CCNI, ATG16L1, SEMA4B, ASRGL1, BANF2, MAD2L2, LOC646999, GART, LINC00515, ROS1, ARID4A, KITLG, PRELP, LACTB,
MIR4698, ZNF641, SAV1, EPPIN-WFDC6, NAE1, ANO6, LYPD6, LRRC1, LOC100499227, CYB561A3, GPR37, CHST9, TMEM232, ZDHHC2, KDM3A, ESF1, FKBP9, LINC01547, PAGR1, MED31, STEAP2, VPS51, RBM34, ASAH1, H2AC8,
OCA2, QTRT2, CCDC77, PPP1R1A, DPYSL3, NCF2, SGSM1, RPL3, FAS-AS1, SMTNL2, RPS15, BRCA1, PSMD3, LOC387647, ZMYND11, CHPF2, TAF6, DGCR11, PGP, VPS35, CCP110, IFNGR1, SCNN1A, GLRX, CPS1,
LOC100506343, C17orf100, C10orf67, UBAP2, RFX8, ADCY4, ANKRA2, KNCN, RPL17, SUPV3L1, GAREM2, GPNMB, MB, MNAT1, LOC440288, DPP9, CALCA, FAM120AOS, ITGA6, GPR162, ZFP3, RTN1, HAVCR2, MCC, HAGH,
NSUN6, ZSWIM2, UNC13A, ZBP1, ZMYND15, ADPRM, EPHX3, TTI2, SV2A, RPS3A, GINS3, MEIOC, TMPRSS2, LHX6, EGLN3, UACA, USP30, S100A10, TSPAN31, SYNC, EMC7, NADK, SMARCAD1, CPT1C, BANF1,
ORMDL2, IFIT3, NOAZFP, ST14, HOXA2, APP, PPP1R14C, RPL6, KLHL13, HES4, IPPK, H2BC8, TOMM20, CEBPA, NHERF2, RPL32, PIGT, GXYLT1, HOPX, PPP6C, SPAG8, DNAJC2, WDFY3-AS2, NOSIP, FGFBP3,
SLF2, GFRA3, PPT1, DHDDS, CH25H, LOC100506810, MIR4312, TMEM65, CCPG1, TBX4, SNORD49B, MIR3199-1, DBIL5P, MGAT2, CWF19L1, ZFP90, NBR1, TYK2, CD300LB, TNFRSF18, ZNF24, AMIGO1, HAUS2, LOC647323, LRRC49,
NMNAT1, ZNHIT1, FLT4, SARS1, PNPO, PNMT, ITGB7, HELLS, HLA-L, TNPO2, SLC38A3, LCMT2, WDR89, ZNF223, TLL1, MAP3K14, EIF2B3, TMEM126A, OR4K13, ZNF138, MYO1C, OSBPL6, SETDB1, PIERCE2, NWD2,
GADD45B, DMXL1, HIF1AN, MIR1204, TRPC1, MRPS11, PYM1, CD2BP2, WDR48, ZNF420, ARGLU1, CHM, MIR3621, METAP1, IFNLR1, GAS1, RUMY4, NME1, SHROOM3, CAP2, ACADL, XKR5, TNFSF14, RPL35A, POLR1B,
RGS13, DMRT1, FBN2, TEKT3, CITED1, ZNF627, MIR3665, NALF1, H2BC9, FLJ42351, KCNT2, KCNN1, TTF1, CBY1, KHDRBS2, TACO1, FCF1, SLC5A5, EBF3, SLIT2, PRPSAP2, RPL24, BTC, SIRPB2, ACO2,
PRSS22, LKAAEAR1, HRK, CLEC7A, RBM42, C20orf96, SETD7, PPARGC1B, SLC7A6OS, C17orf75, LOC100506844, L3MBTL1, PXMP4, PSIP1, GSPT1, TMEM39A, CSNK2A1, CXXC1, RPS6, CCDC43, CHRDL2, JAM3, SLC30A2, MIR4734, RPL26,
GLB1L3, NOTO, HES5, LOC100131176, KLF9, POLA2, GRIN2A, CFAP144, DERL2, TAL2, HSPA2, SAMD11, CAST, IGF2-AS, HSPE1, CGNL1, ASTN2, STING1, IGFBP3, NOG, HNRNPA1P10, RUVBL2, CENPO, ZNF252P, ODAPH,
JPX, ELAC1, MCIDAS, MIR4803, IFIT1, ADAMTS19, LRP10, SUV39H2, CD28, TSLP, RAB11B, KAT7, PPIG, KLHDC1, ATP5MG, HCST, LRRCC1, APLP1, MEOX1, CEP19, RNF175, ZBTB18, GLMN, CCL4, CTTNBP2,
XRCC4, PTRHD1, PSENEN, CDC45, EIPR1, LOC100507600, ABCB7, TRMT1, MIR138-2, GCFC2, PPP1R2, CHD6, MIR4434, TRUB2, RPL21, BACC1, CASP10, SNORD1C, LOC100506394, KDELR1, SNRPA, SVEP1, KANK3, EDC4, DNAJC7,
NLRX1, TBC1D17, ZNF391, DDIT4L, HPGD, LCA5L, ALDH16A1, SCRN1, JPH2, C14orf39, LOC145845, TMEM277P, NHLRC3, TBCB, JTB, CDC23, MYL12B, YLPM1, SLC10A7, UBL7, CBR3, ZNF106, PTX3, NDUFA13, SNORA28,
KDF1, COASY, RAD54B, PAK4, DCAF11, UBXN8, BABAM1, FAM234B, MRPL54, ATP8B1, KDM5A, ART4, LDLR, ZNF850, TMEM115, EIF1AD, PPM1A, IGFLR1, SNORA21, MLF1, AKT1S1, DDX21, STUM, ACTR3, MRPL57,
RNF111, CCNC, CCDC71, AREL1, LOC100271722, POLG, PIGV, MFSD2B, CXCL11, COX7A2, PCOLCE2, EWSR1, CCDC3, H3-3B, HES7, C12orf57, CGREF1, NAGS, AIF1L, ZNF592, FAM225A, ZNF510, ATP6V1C2, SNORD49A, PLEKHG3,
ZYG11A, SELENOT, CNPY3, ZNF462, GKN2, UBE4A, NUF2, C1QTNF1, DOHH, SAE1, ZNF8, DAD1, B4GALT3, SLC39A6, SLC39A8, THRA, UBALD2, IL9R, CCND1, CXCR3, CEP85L, VPS33B, PAK1IP1, ZSCAN25, SUSD5,
SARNP, CXCL2, TINF2, TAMALIN, THEM4, ST8SIA1, HNF1B, CEP162, SPATC1, SNX16, KLRF1, ETNPPL, ZNF350, MAPT, NANOS1, LAS1L, PRR4, ALOX15, POLR2K, TRMT5, C17orf107, POLR2C, ST3GAL1, RPS26, SCRT2,
NUDT9, TTK, DIP2B, SORBS3, MIR1-2, SEMA5B, MFAP1, KCNH1, ATP5MC2, FGF19, DACT1, MS4A7, CTSL, PRODH, PP12613, SNORD116-28, TOPBP1, CCDC163, SCN4B, RAB19, C6orf52, TTYH1, BATF, HFM1, MRPL46,
ACTR3B, HNRNPA1, MIR4521, NPDC1, CCDC170, USP18, CCDC34, CHSY3, RNF125, TNPO3, TMEM229A, NDUFAF1, SNORA48, MRPL28, ZFYVE19, CRMA, UFC1, ATOH7, ELFN2, NRDE2, RARB, ALDH2, CAMTA1, DNAH8, MIR4437,
EHD4, ZNF317, TEX9, C9orf43, TBC1D21, RARRES2, COQ4, LOC100506190, RALYL, UQCC1, TACR1, LOH12CR2, CCL3, SHOC2, NKAP, DDX19B, FRMD5, CAMKV, SLC9A4, CFP, ICAM2, SF3B3, PSMC5, TEAD2, ALG8,
INPP5B, GLTPD2, PITX3, SUPT5H, CINP, CCM2, AP1M1, NUFIP2, BBS4, MRPL30, PGBD4, SCO1, DZIP1L, TCF24, HNF1A-AS1, PDP1, MDFI, PSMA3-AS1, APLF, CENPF, SYMPK, ASCL4, CARD10, HID1, RPA4,
ZKSCAN3, SGMS2, ALDH1B1, SASH1, MAPDA, ZNF619, ZKSCAN4, INO80B, GTPBP10, RGS14, BSPRY, FAM163B, LY96, NLGN4X, PARD6G, TMCO1, CDKN1C, DENND1C, ISCA2, GRINA, APOL2, ACTB, TTC9B, CD72, ZFP1,
LOC400027, ARHGAP30, DUS4L, HBM, ZNF561, SLC39A3, ODAD3, SNORD138, FBXL19-AS1, GASK1A, WNT9B, SELENOI, MITD1, ZNF408, DPP8, CCAR2, SEPHS2, MTHFR, CCDC124, NDUFB5, CD22, ISY1, CENPS-CORT, POLR2A, DCTN1,
RPL28, MMACHC, GOLGB1, CLDN7, PCBP1, ALG1, FASTKD4, ZBTB17, ARHGEF10L, ARHGAP40, SLC16A14, ALX1, TYW2, CCNA1, BPIFA4P, TAC1, ANXA2R, CASP8, EFNA1, ZRANB2-AS1, ATP6V1G1, PEX39, CLTA, CNOT4, DPYSL2,
RBAK, HAP1, SYNPO2, EDNRA, MIR4754, ASF1A, PXDC1, OR4F6, ZNF548, HMG20A, RHEX, LOC100506469, KRTCAP2, PDSS2, IL1RAP, RHCG, IGHMBP2, PTPN21, MIR375, SNX15, EFCC1, GET3, MIR3143, FLJ22184, PRRX2,
IGSF21, TPI1P2, NUDT17, AKR1B1, GPC1, E2F4, FAM24B, PAPLN, SLC25A27, ANK3, CHMP4C, SNORD82, IRF3, PRKAR2A, ADAMTS15, DCLRE1C, CYP39A1, RACK1, FLNC, C6orf132, DRC5, ARAP3, DZANK1, MRPS21, LOC643387,
AP1G1, LOC283663, SLCO5A1, NPR1, CFAP65, PTP4A1, SAA3P, MED25, TEX2, MYL12A, CLECL1, LRRIQ3, POU2AF1, ZNF12, WNT3A, CYB561D1, DRC3, TOP3B, SLC6A14, PARP2, NKAPP1, THUMPD3, ERCC1, CLEC2D, C2CD4B,
DPY19L2P3, PRPF18, FOXE1, FAM201A, CD37, GNAL, ARL4A, NBR2, CDC27, IPCEF1, MIR4325, LUC7L2, GABRB1, ARMCX1, ZNF878, DRD2, TDRKH, MRPL50, RASD1, NEDD4L, ESCO1, CDK5RAP2, LOC100302640, TMEM106C, LMOD1,
TOR2A, A2M, EXOSC2, CRADD, HDAC4, MRPS5, SAMD5, PKP2, ZCCHC4, ZC2HC1C, NUAK2, UROD, LONRF2, CNTN5, NCAN, ZNF532, MED28, FOXI3, ADCY5, RNASE6, CNPY4, COX6A1, LOC100287177, MYLK-AS1, MRPS31,
LRRC34, MRPS33, RPS27, MAP2K6, FCSK, RPL23, SLIRP, ZNF230, VWA8, PLPPR5, SLC35D3, RCAN2, WLS, KIF7, LOC100506474, MCAT, TLE2, LOC100287559, OLFML3, CADPS2, ERAP2, RFXAP, RUSC2, MRPL1, ASAP1,
PTGR2, MRPS18C, NAPSB, H3C4, GMFB, TOB1, TENT4B, ERGIC3, SIKE1, CIAO2A, KCTD12, SENP8, AMACR, AOX2P, CPLX1, ATP5MC1, S1PR3, TOMM34, TBC1D16, FZD4, TECPR2, NOP10, GANC, RPL21P28, MCCC1,
SLAIN1, SIRT4, NKG7, PDX1, LOC648987, CASC16, ATAD2B, ZNF710, SNORA46, MIR3198-1, C7orf57, HES1, LOC400548, TMEM253, ULK4, FAM24B-CUZD1, TSPYL5, HIRIP3, MIR3660, CSRP2, WFDC1, LOC100507050, SLC35D2, KCTD8, MIR4281,
TAX1BP1, FOXA3, OR8A1, ZNRF1, NOP2, MAGT1, EIF2B5, TBC1D31, CDS1, ALKBH3, PEAR1, NUP43, PDGFRA, SNHG20, OTOP2, SNCA, TMEM41B, TUT1, PLEKHA8P1, INSYN2B, TTPAL, NBL1, IGFL4, DHX8, OS9,
UCHL1, SLC22A23, MEIS3, LOC100506013, SF3B6, NEIL1, SYAP1, TTC4, FBXO32, DLGAP1-AS1, NMU, C8orf34, PAFAH2, NUB1, TMEM259, TRIM22, BFAR, RGS5, BTN3A1, SLC16A11, CDC123, SNORD102, TNFSF10, ZSWIM1, AHCY,
MT1L, HYCC2, PCBP1-AS1, BNIP1, FBXO16, YJU2, KRT28, NMD3, ACSF2, PPP3CB, MARCHF4, SCP2D1, MCM3AP, PIK3R4, RPL38, SNORA65, KLF14, LOC100507240, DTWD1, RAET1G, ITGA5, BOC, MATK, KLHL14, AMN1,
CHRNA6, SRPRA, SMG7-AS1, SYT13, MCL1, DDX19A, MRPL47, LHFPL3, MIR3676, LOC399815, SALL2, PRKAG2, POLR3E, MRPL51, WDR5B, DNM3, ZBTB7C, LOC100288974, BOK, ANKRD30BL, NGDN, FANCM, KCNK12, PAK6, SCARNA18,
ZNF646, JMJD1C, FBL, KRT10, PSMD9, RPL34, LOC402160, MANBAL, FAM184B, AKR1B15, YARS2, FAM13A, BACE1, ZBTB11, DKFZP434J0226, CRYZL1, LOC100272217, NEURL1, HSFY1P1, TMBIM4, SLC30A3, TRIP11, HDAC1, ZNF559, NDST3,
PIGL, CCDC178, SPRY2, NECAP1, LINC01549, MIR124-1, INO80B-WBP1, CENPQ, WBP1, INTS4, MNS1, SLC35B1, RNF10, PHLDA2, TM2D1, RIMKLB, RAD51D, NMI, EDIL3, HCG4, ALKBH6, ENPP1, GPR19, CRYBA2, DYSF,
ACR, SNAP23, SON, MPV17L2, NFATC4, RIT1, WFDC10A, MIR4638, ZC3H13, PSMC4, LOC285972, ARMC2, ST6GALNAC2, PTPRN, ATP6V1A, ZNF14, IL17C, RARA, CHMP1B, RTKN2, FIGLA, SRP19, EXD2, TRIM37, FIGNL1,
FAXC, MARCHF8, NRIP3, HOMER2, FKBP1A, NFYB, MLC1, CLCN6, EPCIP-AS1, LOC400950, CWC25, KCTD16, SPINT2, MZB1, MTRF1, AKAP19, ANKRD18B, FAM81B, ECH1, APC2, KCNK6, DHX40, THYN1, VPS35L, EFNB3,
RBBP5, FAM20A, MCF2L2, SLX9, SPPL2A, MIR3662, PLGRKT, LOC100128531, REEP1, PGM5, TSPAN11, MSH4, NKX2-4, BORCS6, LOC440925, GLI1, TRIM38, POLR2I, RLF, EIF4A2, MIR365A, TMEM248, TMEM74B, BAZ2A, RACGAP1,
ZNF304, NONO, OSBPL5, NES, PPM1N, RCAN3AS, HARBI1, MRPL3, FAM32A, CELF3, FAM43A, ARK2N, LOC100507346, KDM8, NME1-NME2, GEMIN4, RPS19BP1, PANK2, ABCC3, RNU4ATAC, WRAP53, BORCS5, CYP2E1, DCTN6, PDZD7,
NUDT5, PRPF31, ZNRF2P2, SNORD97, CCNB1IP1, CNOT1, RASGRP2, C1QL1, MLLT10P1, MRC2, LOC100507053, MED4, NCR3LG1, CEP20, LOC100505483, DTWD2, ELOVL4, KSR1, POLR3B, DBF4B, CFL1, TSEN34, AKIRIN2-AS1, ZNF436-AS1, GHRL,
METTL16, OVOL1, SYCN, STAMBP, MAB21L1, ZNF473, LRP2, RASGRP3, ATP8B2, APH1A, PCDHGA11, DOLPP1, DKK2, NUP107, SOWAHA, ZNF782, ZNF252P-AS1, RBAK-RBAKDN, DAPK2, PPIH, FOXN4, POP4, UQCC3, NASP, SLIRP-OT1,
PRMT7, TRIAP1, ITSN1, GFRA2, MARK1, RGL3, CYP26A1, SUPT20H, LHX5, KLHL35, PLCXD1, NME9, PLA2G7, FAM169A, CFAP298, CMTM8, IFT43, HPD, TSLIG1, GABPB2, KIF19, ZNF283, INO80E, MIR3199-2, RIBC1,
PNMA2, VWA5A, NEFH, RNF126P1, CHCHD3, TBX3, GAS6, SNX18, RPL22, COBLL1, COMP, NODAL, LOC100287765, ENOX1, CCDC15, FCAR, ECRG4, FAIM2, RNF152, CNR2, ZNF557, CSTF2T, FLJ42393, MIR181A2HG, SLC33A1,
PARVB, SNORA61, FOXL1, PRPH, NKIRAS2, AAR2, KEAP1, BCL10, STOML2, THOC5, CPA4, LOC100289511, LOC100302650, SNORD111B, STAC2, C5, SEMG1, PON1, INTS2, PIH1D1, MTR, SOX5, C16orf54, LOC100505715, MAN2C1,
UTP15, DHX33, FPGT, LINC-PINT, GSTM3, SLC34A2, PCARE, ABCA15P, UBXN1, PLOD2, STK32B, GAL, IGBP1, RNF121, ARHGAP1, TBL1X, ZNF302, NSA2, SUGT1P1, LGALS8-AS1, FZD2, SNORD29, LOC100499484, MRPS18A, PON2,
DUSP18, SHOC1, LOC91149, SNW1, GRPEL2, STX3, VTRNA1-3, SELENOF, DCTN4, FKBP1B, DGKG, TLR2, RIMS2, RARS1, BLOC1S6, IQSEC2, DNAH3, METTL24, DENND1A, NIBAN3, ZNF598, AHSA1, SERTAD1, PPP1R9A, EID3,
HCG26, LTA4H, CD84, CNPY2, ITGA11, ANKRD34B, PAXBP1, MRGPRX4, LOC80054, PNPT1, ABTB3, KCNJ5-AS1, TUBB3, C2CD4A, LOC100506068, GABRR1, FAM222A, ZC3HC1, MIR1284, PACRGL, KLRG2, MIR659, ARHGEF7, ZNF576, HELQ,
RCAN3, CLSTN2, MTF2, SPTSSB, CNIH1, MAF, SNAPC5, UBE2L6, KRT19, SYVN1, NIPAL2, RBIS, GPR132, SPEF1, PIGB, IER5L, ZBTB4, DRAXIN, DYNC1I2, SCNM1, AQR, NPR3, GTF3C6, ARPC4, TPM3,
TRIM71, C1orf115, SFRP1, SFT2D3, TRIM5, TEFM, RHEBL1, LOC151174, LY9, HILPDA, PRKCA, H2AC7, NIPAL1, ASIC4, FAM215A, FBLN5, CDV3, GMEB1, ELK4, CACNA1C, TMF1, VPS13A, SIRAL1, SNRPB, NR2C1,
LOC646851, SELPLG, GRIN3B, NPFFR1, RPS5, C19orf53, CST6, AASS, NAV3, TAF4B, TSEN2, THAP10, VRK3, PHOX2A, SAMD15, SPOCK3, RPF1, CBR1, INTS9, CCDC39, SLC4A11, LOC100130581, USP2, DNAAF10, ZNF546,
RUNDC3B, PDK1, SMG8, MTOR, FAM13B, MIR3678, LOC100289178, FLYWCH1, QNG1, KPNB1, KIF23, PLK4, RPUSD4, RAB11FIP3, TRUB1, FTSJ3, VPS11, MIRLET7A1, SYT11, H4C8, LARP4, NUP35, ELP2, ZNF846, GTPBP8,
DMAP1, LILRB1, BIN1, FAM227B, TENT5B, HAUS5, TCAF1, CYP27A1, LOC100506939, RPL22L1, EHD1, POLR3F, LINC01558, WASF3, WDR4, MIR107, TMEM156, MED24, COXFA4L2, GFM2, SH3GL3, ZNF345, GNAZ, TRAF3IP3, TP53TG1,
SPI1, IGFBP1, CNPY1, KCNK13, EDARADD, ALKBH2, CDADC1, MAGI1, TLR3, P3H4, ATG13, SLC14A2, DNAJB12, SCIN, PRPF39, CYSTM1, LOC100270804, LOC284385, BUD31, DLEU1, SFXN3, APPBP2, TMEM121, EMC2, TMEM145,
NFATC1, IGFBP7, PEX13, OSBPL1A, ARSJ, PICK1, ENC1, TMEM244, ANO3, CENPS, SYT4, ZNF582, LAIR1, WDR55, HINFP, ISY1-RAB43, DSE, PCDH10, RNU12, IPO4, STAT3, SNORD96A, C2orf72, MAP7, ADNP2,
MOK, ALPK1, EIF5B, IL12RB1, PLEKHB2, PTENP1, NQO1, GOSR2, CCL5, AVPR1B, NCOA7, C11orf58, MAP1B, PPP1R3C, COPS3, LOC400752, F2RL3, MPPED2, MBOAT7, SNORD60, CD34, PZP2P, TET1, DMAC2, LYNX1,
GPR84, MOSPD3, NDRG1, PSMG2, PPP1R15A, B4GALT5, ARHGEF40, NEFL, RANGAP1, SERPINB6, DTNA, PLA2G4C, DFFA, NAGLU, CLHC1, FBXO22, LOC644145, MIAT, LURAP1L, VWA5B2, EPB41L4A, PSPC1, GREM1, ZNHIT3, RNU11,
RHBDD3, MFAP5, TSPYL1, DRICH1, ZNF790, EIF3D, TNFRSF9, PEX7, DUSP11, BCRP2, ZNF394, VWA1, TOMM7, SMARCD3, CALHM6, NSMCE1, LMNB1, NLRP3, NKAIN1, LOC728558, ZNF204P, LAMC3, TLCD4-RWDD3, ZNF708, MRPL11,
NDUFAF5, CLCF1, ANKRD22, MT1E, IFT172, CPNE5, TSFM, GATB, KLF7, ZNF3, GTF3A, BDH2, STX2, ABITRAM, EIF3E, SOX4, LOC344595, B3GNT3, BMF, IRX3, LOC440461, TOX, DGKA, HIKESHI, DNASE1L3,
MIR4488, TMEM74, ZBBX, SNORD43, ELP1, CD1C, EXOSC9, GPRC5A, CALHM4, EIF2B2, ARPC4-TTLL3, ROCK1P1, CEACAM18, ATRNL1, LOC100652791, PRLR, PLAC9, RDM1, CD300LD, KL, FLT3, FSTL3, TRAPPC3, BHMT, FLJ42102,
TAMM41, UCP1, ARMH3, MYOF, APEX1, CDK7, LOC100506368, FBLIM1, NDUFS4, NACA, LOC100507250, LSM5, FRG1, FTH1, TMEM178A, GADL1, PLCXD2, IPO11, FAM219B, CCDC32, SP9, LOC100630923, TANC1, UBQLN3, FITM2,
BRK1, MAGI2-AS3, PHOX2B, CCDC90B, ALDH7A1, COL24A1, KNL1, TNK1, PHF5A, RIC3, CIITA, GGA3, NUP205, CD68, SMIM20, CYBRD1, HAPLN4, MYL4, TNFRSF17, SLC38A6, SEC14L1, ZBTB32, SLC6A16, DLX4, PDE12,
SNPH, VENTX, TRPC6, MTUS1, FAM184A, ZNF234, CACNA2D1, MIR100HG, MPLKIP, FNTB, UNC93A, HMGXB4, TLE6, NHSL1-AS1, P2RY8, SELENOV, MAPRE3, AMOTL2, IDO1, SUMF2, TMEM184C, ZC3H12D, EFTUD2, PRR11, COMMD2,
SAR1B, ZNF335, ZNF668, DZIP1, ARHGAP9, EGR1, ZBED8L, C21orf91, EIF2D, H2AC20, SGK1, OVOL2, SULF2, C6orf141, IFTAP, PAK6-AS1, ALOX15P1, CIRBP-AS1, TRIM55, HSPD1, CLEC17A, LOC100507218, CIZ1, ANO8, DCDC1,
GSX2, RPAP2, APBB1, FKTN, ARSB, B4GALNT1, ZBTB45, PALD1, SCNN1B, RPS23, MGC12916, PARD6B, TMBIM6, CYLD, CMTM7, MRPL21, PRRT2, TNFRSF10D, RPAP3, H4C4, WDR24, SNORD113-6, COMMD1, H2BC7, GAMT,
MIR4634, RBM5, FUBP3, SLC31A2, SKA2, KIR3DX1, EGR4, DLL3, CPSF2, ITGB6, POLE3, FUZ, LOC284801, H3C10, NMRK2, POFUT3, ICE2, DNAJC24, MAGED1, LAMB1, SGO1, SNORA27, KCNS3, TAF10, EOMES,
SYNJ2, GINS1, MIR1915HG, BTRC, GORASP2, LIN54, BCKDK, GET1, RGS6, DHODH, DRD4, UBE2D2, LETM2, COQ8B, ASB8, P3H3, PROSER1, MIR4657, MIR4783, MDP1, TRABD2A, H4C3, KREMEN2, GASK1B, CRLF2

Gene set: EZH2 GM12878 hg19
